abnormal frontonasal prominence morphology
Mus musculus, Mouse Genome Informatics, Mammalian Phenotype annotations of single-gene genotypes

any structural anomaly of an unpaired facial process in the embryo formed from the tissues surrounding the forebrain vesicle that develops into the forehead and bridge of the nose/snout

Identifier: MP:0009901
Synonyms: abnormal forebrain process; abnormal forebrain prominence; abnormal frontonasal mass; abnormal frontonasal process morphology
Parent terms: is a abnormal craniofacial development
Child terms with annotated genes: absent frontonasal prominence (2); small frontonasal prominence (9); broad frontonasal prominence (1)

Genes whose perturbation gives this phenotype (6):
- knyn: knyn/knyn PMID:23469164
- Rdh10 (retinol dehydrogenase 10 (all-trans)): Rdh10<trex>/Rdh10<trex> PMID:17473173
- Opa1 (OPA1, mitochondrial dynamin like GTPase): Opa1<lilr3>/Opa1<lilr3> PMID:20652258
- Hesx1 (homeobox gene expressed in ES cells): Hesx1<tm1Icar>/Hesx1<tm1Icar> PMID:19093031; Hesx1<tm3Jpmb>/Hesx1<tm3Jpmb> PMID:19093031
- Tbc1d32 (TBC1 domain family, member 32): Tbc1d32<b2b2596Clo>/Tbc1d32<b2b2596Clo>
- Dlx5 (distal-less homeobox 5): Dlx5<tm1Jlr>/Dlx5<tm1Jlr> PMID:12533617

Further genes annotated to more specific terms (9):
Aldh1a2, Sc5d, Dkk1, nt, Med23, Tcof1, Apaf1, Hhat, Nubp2
